# pyrimidine nucleobase biosynthetic process

Organism: Gallus gallus
Source: Gene Ontology annotations
Aspect: biological process
Evidence codes: IBA biological aspect of ancestor

The chemical reactions and pathways resulting in the formation of pyrimidine nucleobases, 1,3-diazine, organic nitrogenous bases.

Genes annotated directly (3):
- CTPS1 (CTP synthase 1): involved in, IBA
- CTPS2 (CTP synthase 2): involved in, IBA
- UMPS (uridine monophosphate synthetase): involved in, IBA

Further genes annotated to more specific terms (7):
CPS1, DHODH, SHMT1, MTOR, CMPK1, CAD, TYMS

Identifier: GO:0019856
Synonyms: pyrimidine base anabolism; pyrimidine base biosynthesis; pyrimidine base biosynthetic process; pyrimidine base formation; pyrimidine base synthesis
Parent terms: is a pyrimidine nucleobase metabolic process; is a nucleobase biosynthetic process; is a pyrimidine-containing compound biosynthetic process
Child terms with annotated genes: 'de novo' pyrimidine nucleobase biosynthetic process (8)
